Organism: Homo sapiens
Source: Enrichr library PhenGenI Association 2021
Set type: genes mapped to variants associated with a trait
Resource: https://www.ncbi.nlm.nih.gov/gap/phegeni

Genes (130):
ABO, ADAMTS20, ADGRB3, AFAP1L2, AK8, ANKDD1B, ARL4C, B3GALT5, B3GALT5-AS1, BBS9, BNIP3P13, BRINP1, C10orf90, CA5BP1, CAMK1D, CAMTA1, CDC42P6, CDRT7, CFAP418-AS1, CHRM3, CLEC16A, CNTN5, COL6A1, CPPED1, CSMD1,
DBF4P2, DOCK1, EGFLAM, EHBP1, EIF4EP1, ETS1, FBXO3, FDPSP1, FLJ31662, FRMD3, GABRG3, GAS1, GCNT1, GRM8, HRH4, HSPA12A, ICA1, IL6R, ITPR1, JAKMIP3, KAZN, KDM3A, KIRREL3-AS3, KLF4, KLHL29,
LETR1, LINC00240, LINC00536, LINC00620, LINC00649, LINC01080, LINC01210, LMO2, LOC100132215, LOC100270746, LOC102723834, LOC401478, LOC642696, MAPRE1P1, MDGA2, MIR1182, MIR99AHG, MN1, MRPS36P5, MRPS6, MSRB2, MYO3A, NAV2, NBEA, NGRN,
NMNAT2, NOC3L, OMA1, PCBP3, PDE6A, PLA2G4A, PMEPA1, PPARGC1A, PPP1R9A, PRUNE2, PTF1A, RAC1P1, RANP7, REEP1, RFC1, RNA5SP208, RNA5SP304, RNA5SP306, RNA5SP347, RPL15P22, RPL23AP76, RPL26P5, RPL31P39, RPL31P43, RPL34P8,
RPL36AP6, RPS15AP27, RPS20P12, RPS6P13, RRAGC, SALL4P5, SARDH, SHLD1, SLC25A48, SLCO3A1, SORBS2, SOX14, SPRY2, SSU72L6, THAP12P2, TJP1, TMEM229A, TPT1P9, TRIM67, TRPS1, TUBB6P1, UBE2WP1, VGLL3, VKORC1P2, VPS13D,
VWA2, WDPCP, WNT7A, YWHAZP3, ZNF682

Set: Interleukin-6
